Set: negative regulation of Wnt signaling pathway
Species: Danio rerio
Database: FishEnrichr library Phenotype GeneRIF
Set type: genes linked to the term through PubMed papers that mention both

Genes (18):
rgs2, sox10, gsk3ba, dkk1b, dre-mir-19b, apc, slc35c1, ctnnb1, ptk7b, ppardb, nkd1, ccr7, ccdc136b, wnt8a, eaf1, eaf2, hipk2, mtor
